Organism: Homo sapiens
Source: miEAA, NPInter precursor

microRNAs (1):
hsa-mir-1301

microRNA set: HIST2H2AC
